# Acute neonatal citrullinemia type I ORPHA:247546

Organism: Homo sapiens
Source: Enrichr library Orphanet Augmented 2021
Set type: genes associated with a disease
Resource: http://www.orphadata.org/

Genes (101):
- ADCY6 (adenylate cyclase 6)
- AMOTL2 (angiomotin like 2)
- ANTXR1 (ANTXR cell adhesion molecule 1)
- ARHGEF16 (Rho guanine nucleotide exchange factor 16)
- ASS1 (argininosuccinate synthase 1)
- B4GALT2 (beta-1,4-galactosyltransferase 2)
- BCAR1 (BCAR1 scaffold protein, Cas family member)
- BDKRB2 (bradykinin receptor B2)
- C11orf52 (chromosome 11 open reading frame 52)
- CAP2 (cyclase associated actin cytoskeleton regulatory protein 2)
- CARD10 (caspase recruitment domain family member 10)
- CASKIN2 (CASK interacting protein 2)
- CCN1 (cellular communication network factor 1)
- CD276 (CD276 molecule)
- CDR2L (cerebellar degeneration related protein 2 like)
- CEP170B (centrosomal protein 170B)
- CLDN12 (claudin 12)
- CNOT12 (CCR4-NOT transcription complex subunit 12)
- CTTN (cortactin)
- DAB2IP (DAB2 interacting protein)
- DAG1 (dystroglycan 1)
- DDAH1 (dimethylarginine dimethylaminohydrolase 1)
- DENND2B (DENN domain containing 2B)
- DSP (desmoplakin)
- EGFR (epidermal growth factor receptor)
- ENAH (ENAH actin regulator)
- EPB41L1 (erythrocyte membrane protein band 4.1 like 1)
- EPB41L4B (erythrocyte membrane protein band 4.1 like 4B)
- ERRFI1 (ERBB receptor feedback inhibitor 1)
- FAT1 (FAT atypical cadherin 1)
- FERMT1 (FERM domain containing kindlin 1)
- FGFR3 (fibroblast growth factor receptor 3)
- FKBP9 (FKBP prolyl isomerase 9)
- GAREM1 (GRB2 associated regulator of MAPK1 subtype 1)
- GNG12 (G protein subunit gamma 12)
- GPC1 (glypican 1)
- GPRC5C (G protein-coupled receptor class C group 5 member C)
- GPT2 (glutamic--pyruvic transaminase 2)
- GRB7 (growth factor receptor bound protein 7)
- GTF2IRD1 (GTF2I repeat domain containing 1)
- ID1 (inhibitor of DNA binding 1)
- KCNK1 (potassium two pore domain channel subfamily K member 1)
- KCTD3 (potassium channel tetramerization domain containing 3)
- KIAA1217 (KIAA1217)
- KITLG (KIT ligand)
- LAMA3 (laminin subunit alpha 3)
- LGR4 (leucine rich repeat containing G protein-coupled receptor 4)
- LRIG3 (leucine rich repeats and immunoglobulin like domains 3)
- LRP11 (LDL receptor related protein 11)
- LRP5 (LDL receptor related protein 5)
- LURAP1L (leucine rich adaptor protein 1 like)
- MAGI1 (membrane associated guanylate kinase, WW and PDZ domain containing 1)
- MAL2 (mal, T cell differentiation protein 2)
- MID1 (midline 1)
- MMP15 (matrix metallopeptidase 15)
- MTARC2 (mitochondrial amidoxime reducing component 2)
- MYO1B (myosin IB)
- NCKAP1 (NCK associated protein 1)
- NHSL3 (NHS like 3)
- NR2F2 (nuclear receptor subfamily 2 group F member 2)
- NR2F6 (nuclear receptor subfamily 2 group F member 6)
- PACSIN3 (protein kinase C and casein kinase substrate in neurons 3)
- PARD3 (par-3 family cell polarity regulator)
- PARVA (parvin alpha)
- PCGF2 (polycomb group ring finger 2)
- PLS3 (plastin 3)
- PLXNB1 (plexin B1)
- PPIC (peptidylprolyl isomerase C)
- PTGFRN (prostaglandin F2 receptor inhibitor)
- PTPN21 (protein tyrosine phosphatase non-receptor type 21)
- PTPRF (protein tyrosine phosphatase receptor type F)
- PTPRU (protein tyrosine phosphatase receptor type U)
- RBFOX2 (RNA binding fox-1 homolog 2)
- RHBDF1 (rhomboid 5 homolog 1)
- RHOD (ras homolog family member D)
- RND3 (Rho family GTPase 3)
- RTKN (rhotekin)
- S100A16 (S100 calcium binding protein A16)
- SCARA3 (scavenger receptor class A member 3)
- SDC1 (syndecan 1)
- SEMA3F (semaphorin 3F)
- SH3D19 (SH3 domain containing 19)
- SHROOM3 (shroom family member 3)
- SIX5 (SIX homeobox 5)
- SLC44A3 (solute carrier family 44 member 3)
- SLC7A2 (solute carrier family 7 member 2)
- SYT7 (synaptotagmin 7)
- TANC1 (tetratricopeptide repeat, ankyrin repeat and coiled-coil containing 1)
- TBX3 (T-box transcription factor 3)
- TEAD1 (TEA domain transcription factor 1)
- TEAD3 (TEA domain transcription factor 3)
- TEAD4 (TEA domain transcription factor 4)
- TJP1 (tight junction protein 1)
- TMEM54 (transmembrane protein 54)
- TOM1L1 (target of myb1 like 1 membrane trafficking protein)
- TSPAN12 (tetraspanin 12)
- TSPAN6 (tetraspanin 6)
- UNC13B (unc-13 homolog B)
- VWA1 (von Willebrand factor A domain containing 1)
- YAP1 (Yes1 associated transcriptional regulator)
- ZDHHC9 (zDHHC palmitoyltransferase 9)
